Compound: PD168468
Species: Homo sapiens
Database: Probes & Drugs

Targets (4):
- MAOA (monoamine oxidase A): biochemical pActivity 4.46
- BCHE (butyrylcholinesterase): covalent; biochemical pActivity 4.44
- ACHE (acetylcholinesterase (Yt blood group)): biochemical pActivity 4.49
- MAOB (monoamine oxidase B): biochemical pActivity 4.88
